GOMF_CALCIUM_CHANNEL_REGULATOR_ACTIVITY
Mus musculus, MSigDB 2026.2.Mm, GO molecular function

calcium channel regulator activity

Exact source: GO:0005246

Members (58):
- Atp2a2 (ATPase, Ca++ transporting, cardiac muscle, slow twitch 2)
- Atp2a3 (ATPase, Ca++ transporting, ubiquitous)
- Cabp1 (calcium binding protein 1)
- Cabp2 (calcium binding protein 2)
- Cabp4 (calcium binding protein 4)
- Cabp5 (calcium binding protein 5)
- Cacnb1 (calcium channel, voltage-dependent, beta 1 subunit)
- Cacnb2 (calcium channel, voltage-dependent, beta 2 subunit)
- Cacnb3 (calcium channel, voltage-dependent, beta 3 subunit)
- Cacnb4 (calcium channel, voltage-dependent, beta 4 subunit)
- Cacng1 (calcium channel, voltage-dependent, gamma subunit 1)
- Cacng4 (calcium channel, voltage-dependent, gamma subunit 4)
- Cacng6 (calcium channel, voltage-dependent, gamma subunit 6)
- Cacng7 (calcium channel, voltage-dependent, gamma subunit 7)
- Cacng8 (calcium channel, voltage-dependent, gamma subunit 8)
- Calm1 (calmodulin 1)
- Calm2 (calmodulin 2)
- Calm3 (calmodulin 3)
- Cav3 (caveolin 3)
- Crisp4 (cysteine-rich secretory protein 4)
- Fkbp1a (FK506 binding protein 1a)
- Fkbp1b (FK506 binding protein 1b)
- Gem (GTP binding protein overexpressed in skeletal muscle)
- Gnb2 (guanine nucleotide binding protein (G protein), beta 2)
- Grm2 (glutamate receptor, metabotropic 2)
- Grm3 (glutamate receptor, metabotropic 3)
- Grm7 (glutamate receptor, metabotropic 7)
- Gstm7 (glutathione S-transferase, mu 7)
- Hpcal4 (hippocalcin-like 4)
- Itpr1 (inositol 1,4,5-trisphosphate receptor 1)
- Mcub (mitochondrial calcium uniporter dominant negative beta subunit)
- Micu1 (mitochondrial calcium uptake 1)
- Micu2 (mitochondrial calcium uptake 2)
- Micu3 (mitochondrial calcium uptake family, member 3)
- Nrxn1 (neurexin I)
- Nrxn2 (neurexin II)
- Nrxn3 (neurexin III)
- Pacsin3 (protein kinase C and casein kinase substrate in neurons 3)
- Pde4b (phosphodiesterase 4B, cAMP specific)
- Pde4d (phosphodiesterase 4D, cAMP specific)
- Phpt1 (phosphohistidine phosphatase 1)
- Prkcb (protein kinase C, beta)
- Prkg1 (protein kinase, cGMP-dependent, type I)
- Rasa3 (RAS p21 protein activator 3)
- Rem1 (rad and gem related GTP binding protein 1)
- Rem2 (rad and gem related GTP binding protein 2)
- Rrad (Ras-related associated with diabetes)
- Slc30a1 (solute carrier family 30 (zinc transporter), member 1)
- Stac (src homology three (SH3) and cysteine rich domain)
- Stac2 (SH3 and cysteine rich domain 2)
- Stac3 (SH3 and cysteine rich domain 3)
- Stim1 (stromal interaction molecule 1)
- Stim2 (stromal interaction molecule 2)
- Stimate (STIM activating enhancer)
- Stx1a (syntaxin 1A (brain))
- Tnni3 (troponin I, cardiac 3)
- Tspan13 (tetraspanin 13)
- Ywhae (tyrosine 3-monooxygenase/tryptophan 5-monooxygenase activation protein, epsilon polypeptide)
